response to dithiothreitol
Arabidopsis thaliana, Gene Ontology annotations

Any process that results in a change in state or activity of a cell or an organism (in terms of movement, secretion, enzyme production, gene expression, etc.) as a result of a dithiothreitol stimulus.

Identifier: GO:0072720
Synonyms: response to 1,4-dithiothreitol; response to DTT
Parent terms: is a response to oxygen-containing compound
Aspect: biological process
Evidence codes: IEP expression pattern

Genes annotated directly (1):
- GFAT (putative glucosamine-fructose-6-phosphate aminotransferase): involved in, IEP PMID:30775776
